Disease: primary ciliary dyskinesia 27
Species: Rattus norvegicus
Database: Alliance of Genome Resources disease annotations
Description: A primary ciliary dyskinesia that is characterized by autosomal recessive inheritance with neonatal respiratory distress, recurrent upper and lower airway disease, and bronchiectasis and has material basis in homozygous mutation in the CCDC65 gene on chromosome 12q13.
Identifier: DOID:0110611
Synonyms: CILD27; primary ciliary dyskinesia 27 without situs inversus
Parent terms: is a primary ciliary dyskinesia
Evidence codes: IEA electronic annotation

Associated genes (1):
- Drc2 (dynein regulatory complex subunit 2): implicated via orthology, IEA based on DRC2 (Hsa)
